polysaccharide binding
Candida parapsilosis CDC317, Gene Ontology annotations

Binding to a polysaccharide, a polymer of many (typically more than 10) monosaccharide residues linked glycosidically.

Identifier: GO:0030247
Parent terms: is a carbohydrate binding
Aspect: molecular function
Evidence codes: IEA electronic annotation

Genes annotated directly (1):
- ENG1 (endo-1,3(4)-beta-glucanase): enables, IEA
